# urea transmembrane transport

Organism: Gallus gallus
Source: Gene Ontology annotations
Aspect: biological process
Evidence codes: IBA biological aspect of ancestor; IEA electronic annotation

The process in which urea, the water-soluble compound H2N-CO-NH2, is transported from one side of a membrane to the other by means of some agent such as a transporter or pore.

Genes annotated directly (5):
- AQP10 (aquaporin 10): involved in, IEA
- AQP3 (aquaporin 3): involved in, IEA
- AQP7 (aquaporin 7): involved in, IEA
- LOC107051909 (urea transporter 2-like): involved in, IEA; IBA
- SLC14A2 (solute carrier family 14 member 2): involved in, IEA; IBA

Identifier: GO:0071918
Synonyms: urea membrane transport
Parent terms: is a urea transport; is a transmembrane transport
